Organism: Xenopus laevis
Source: Alliance of Genome Resources disease annotations
Evidence codes: IEA electronic annotation

Associated genes (2):
- mthfr.L (methylenetetrahydrofolate reductase (NAD(P)H) L homeolog): implicated via orthology, IEA based on MTHFR (Hsa)
- mthfr.S (methylenetetrahydrofolate reductase (NAD(P)H) S homeolog): implicated via orthology, IEA based on MTHFR (Hsa)

Further genes annotated to more specific terms (2):
cd40.L, cd40.S

Disease: renal artery disease
Pathological processes in any of the renal blood vessels
Identifier: DOID:2388
Synonyms: renal vascular disease; renal vascular diseases; renal vascular disorder; vascular disorder of kidney
Parent terms: is a artery disease; is a peripheral vascular disease; is a kidney disease
Child terms with annotated genes: renal artery obstruction (2)
